Organism: Mus musculus
Source: MSigDB 2026.2.Mm, GO molecular function

Members (92):
Egfr, Aldh1a3, Ednrb, Pgr, Drd4, Avpr1b, Thra, Galr1, Tspo, Anxa5, Gipr, Serpina7, Mc3r, Crym, Ramp1, Adra2a, Il23r, Rxfp1, Pkm, Slc39a9, Adipor2, Prlr, Crhr2, Amhr2, Ghrhr,
Ctsh, Adra2c, Ghsr, Slc40a1, Gper1, Cdh13, Prlhr, Hk3, Esr2, Sec61b, Mc1r, Adrb3, Gcgr, Hcrtr2, Lhcgr, Atp1a2, Npr3, Mc4r, Calcrl, Sult2b1, Adipor1, Mchr1, Rela, Glp1r, Cckbr,
Galr3, Thrb, Abhd2, Cckar, Cmklr2, Ramp2, Lepr, Rxfp2, Pde3a, Oxtr, Igf1r, Ar, Shc1, Ucn2, Avpr1a, Pth1r, Atp1a1, Ghr, Shbg, Calr, C2cd2l, Ide, Inhba, Adra2b, Crhbp,
Mtnr1a, Ttr, Lrp2, Npr2, Pik3r1, Insr, Fshr, Npr1, Esr1, Mc5r, Vipr1, Cmklr1, Hcrtr1, Calcr, Nr3c1, Galr2, Crhr1

Set: GOMF_HORMONE_BINDING
hormone binding
Exact source: GO:0042562
